Organism: Homo sapiens
Source: Harmonizome dataset PANTHER Pathways
Set type: pathway
Association: protein-pathway associations from curated pathways
Measurement: association by literature curation

Genes (35):
AGT, AGTR1, ARRB1, ARRB2, EGR1, ELK1, GNAQ, GNB1, GNB2, GNB3, GNB4, GNB5, GNG10, GNG11, GNG3, GNG4, GNG7, GNG8, GNGT2, GRK2, GRK3, GRK5, GRK6, ITPR1, ITPR2,
ITPR3, MAP2K1, MAP2K2, MAPK1, MAPK3, PLCB1, PLCB2, PLCB3, PRKCA, RAF1

Set: Angiotensin_II-stimulated_signaling_through_G_proteins_and_beta-arrestin
